Organism: Homo sapiens
Source: miEAA, miRPathDB GO Biological process mature

microRNAs (17):
- hsa-miR-124-3p
- hsa-miR-3610
- hsa-miR-130a-3p
- hsa-miR-34a-5p
- hsa-miR-155-5p
- hsa-miR-146a-5p
- hsa-miR-19a-3p
- hsa-miR-9-5p
- hsa-miR-148a-3p
- hsa-miR-585-3p
- hsa-miR-205-5p
- hsa-miR-203a-3p
- hsa-miR-6875-5p
- hsa-miR-518c-3p
- hsa-miR-152-3p
- hsa-miR-1249-3p
- hsa-miR-126-3p

microRNA set: phagocytosis
